Shared Paranoid Disorder
Homo sapiens, DisGeNET, all sources

UMLS: C0036939
Class: Mental or Behavioral Dysfunction

Score 0.3 or more (5):
- CALR (calreticulin)
- ESR1 (estrogen receptor 1)
- GCLM (glutamate-cysteine ligase modifier subunit)
- SIRT1 (sirtuin 1)
- GSTP1 (glutathione S-transferase pi 1)

Score below 0.1, mostly text-mined (22):
- AKT1 (AKT serine/threonine kinase 1)
- DTNBP1 (dystrobrevin binding protein 1)
- ACHE (acetylcholinesterase (Yt blood group))
- APOE (apolipoprotein E)
- BDNF (brain derived neurotrophic factor)
- COMT (catechol-O-methyltransferase)
- DPYSL2 (dihydropyrimidinase like 2)
- DRD1 (dopamine receptor D1)
- DRD4 (dopamine receptor D4)
- DRP2 (dystrophin related protein 2)
- GABBR1 (gamma-aminobutyric acid type B receptor subunit 1)
- GRIN1 (glutamate ionotropic receptor NMDA type subunit 1)
- GRIN2D (glutamate ionotropic receptor NMDA type subunit 2D)
- GRM2 (glutamate metabotropic receptor 2)
- NRG1 (neuregulin 1)
- HTR1A (5-hydroxytryptamine receptor 1A)
- HTR2A (5-hydroxytryptamine receptor 2A)
- HTR6 (5-hydroxytryptamine receptor 6)
- PVALB (parvalbumin)
- SLC6A4 (solute carrier family 6 member 4)
- HPGDS (hematopoietic prostaglandin D synthase)
- ACE2 (angiotensin converting enzyme 2)
